# PD231961

Organism: Homo sapiens
Source: Probes & Drugs

Targets (4):
- AMPC: biochemical pActivity 6.5
- KMT2A (lysine methyltransferase 2A): biochemical pActivity 4.45
- MEN1 (menin 1): biochemical pActivity 4.45
- TGR: biochemical pActivity 4.3
